# mitochondrial ribosome

Organism: Homo sapiens
Source: Harmonizome dataset COMPARTMENTS Text-mining Protein Localization Evidence Scores
Set type: cellular component
Association: protein-cellular component associations from automated text-mining of biomedical literature
Measurement: association by text-mining

A ribosome found in the mitochondrion of a eukaryotic cell; contains a characteristic set of proteins distinct from those of cytosolic ribosomes. (Gene Ontology, GO_0005761)

Genes (160):
MRPS7, MRPL12, MTIF3, KGD4, MTRF1L, DAP3, MALSU1, MTIF2, MRPL11, PTCD3, MRPS33, MRPS22, MRPS12, NSUN4, MTG1, MRM3, MTRF1, MRPL41, ERAL1, TFB1M, MTRFR, MRPL58, MRPL42, MRPL55, MRPL10,
MRPS34, MRPL34, MRPS9, MRPS5, MRPS14, RPS3, MPV17L2, MCTP1, MRPL48, MRPL18, MRPL53, MRPS15, NOA1, LETM1, MRPL28, TFB2M, MRPS30, COX18, MRPS24, MRPL37, RPS12, CHCHD1, MRM2, MRPS27, FAM20C,
RIDA, OXA1L, MYH14, GFM1, GOLPH3L, RPS15, POLRMT, MRPL3, MRM1, EEF1A1, MRPL40, RMND1, MTERF1, CSNK1G3, ELK4, TOMM70, RNMT, MCM3AP, AUH, AURKAIP1, AFG3L2, GADD45GIP1, MIOX, CCDC40, SLC5A3,
NT5C1A, MTFMT, GRSF1, CACTIN, ARHGAP21, RPS27L, SLIRP, GFM2, POLR2A, RPL31, RPS29, TUFM, GABPA, ELAC2, GSTO1, RPS2, RPL35, RPS21, MRPL16, RPS27, RPL24, TSR1, TST, RPL27, PTDSS1,
RPS16, ESRRA, ABCB7, COX11, SMG1, ETF1, NTHL1, MRPS2, RPS18P12, PARL, RPS19, RPS18, RPL12, ADNP, MTO1, COG8, MRPS10, RPS13, HNRNPM, SPG7, UNK, RPL10, CS, SIRT3, TIMM9,
LRPPRC, TAF1, PTGS1, MRPS11, RAG1, MFF, TNFSF13B, MT-ATP8, TFAM, SHANK2, E2F1, RPL3, CTF1, RPL7, MRRF, DDX19B, MRPS16, DNAH8, GAPDH, EEF2, MPG, COX6CP4, MGAM, CLCA4, TAL1,
CHCHD4, FUT4, CLCA2, MPV17, RPS14, PIK3CG, PTGDR, DDX47, CLCA1, WARS1
